Organism: Homo sapiens
Source: miEAA, miRTarBase mature

microRNAs (32):
hsa-miR-1249-5p, hsa-miR-127-3p, hsa-miR-15a-5p, hsa-miR-15b-5p, hsa-miR-16-5p, hsa-miR-195-5p, hsa-miR-379-3p, hsa-miR-424-5p, hsa-miR-4510, hsa-miR-4524a-5p, hsa-miR-4524b-5p, hsa-miR-4660, hsa-miR-4710, hsa-miR-4779, hsa-miR-487a-3p, hsa-miR-497-5p, hsa-miR-503-5p, hsa-miR-539-3p, hsa-miR-5690, hsa-miR-6127, hsa-miR-6129, hsa-miR-6130, hsa-miR-6133, hsa-miR-621, hsa-miR-646,
hsa-miR-6731-5p, hsa-miR-6760-5p, hsa-miR-6797-5p, hsa-miR-6804-5p, hsa-miR-6838-5p, hsa-miR-765, hsa-miR-8085

microRNA set: ACTR3B
